# PMC6065387-41598 2018 29837 MOESM5 ESM.xlsx-Class1 Sites Dispase Up-Gene Names

Organism: Homo sapiens
Source: Enrichr library Rummagene signatures
Set type: gene sets mined from supplementary tables of open-access papers
Resource: https://rummagene.com/

Labelled up (965):
NUP214, RFX1, BCAS3, SNX2, BAG3, GPS1, EPS15L1, RRP9, NCAPD2, NUCLEOLIN, MAP2K2, RAD23B, NUMA1, CALD1, HTT, DSP, CHD8, MTMR6, TPR, ANKRD17, LEO1, CDKN1C, SLK, HDGF, GFPT1,
CREBBP, IRS1, HUWE1, NFIL3, POC5, CAMSAP3, HDGFL2, GNL1, KCTD3, CHORDC1, RRBP1, SLC23A2, CTTN, MTMR12, NAB2, CENPF, ARHGAP45, DPYSL2, MSH6, ATF7, BRAF, DOCK6, BLTP3A, CDK18, FLNC,
YTHDF2, CTNND1, BTBD7, TBC1D8, PHB1, EEF2, PRAG1, SORBS3, FNBP1, OSBP, TANC2, PABPC1, MAD1L1, UIMC1, HECW2, LMO7, ACSS2, CAMKK2, SCAF8, SUPT16H, NDRG2, PSME3, SKA3, PABPC3, OXCT1,
SMC4, HNRNPUL1, EIF2A, BIN1, OGFR, ARHGEF18, DENND5A, DDX20, KIAA1671, KIAA0930, CGN, PRKCE, MAP3K11, VGLL4, HSPB1, NAGK, CASKIN2, SERBP1, ATAD5, PCBP1, MAP3K21, SAP30BP, MAP7D3, XPO1, NUP50,
NFATC1, SGTA, CARMIL2, NUP153, ATXN2, TDRD7, SYNRG, KHSRP, MARK3, ARHGAP10, PPP1R12A, BNIP3, HMGN1, CLIP2, RPS6KA1, C2CD2, ARHGEF11, DCUN1D5, EHBP1, EML3, GTF2F1, ARHGAP35, FBXO6, HDAC4, DOCK5,
CDK12, MTFR1, TANC1, WDR26, AKAP11, CEP55, CARMIL1, TPI1, GPALPP1, EZR, LARP1B, PLCB3, TPD52L2, NUP160, PALLD, MAP4, HNF1B, TNFRSF21, ASAP1, PHLDB2, HMG20A, AMOTL1, PTPN2, EXPH5, SH3BP5L,
SIPA1L2, HS1BP3, MAGED2, HNRNPCL4, MPRIP, NEK1, CTPS1, MED14, CCDC97, ZC3H8, RABEP1, SRRM2, DCP1B, FNBP1L, PAICS, RAP1GAP, GTF3C1, KHNYN, DCTPP1, MICALL1, GAS2L1, NFX1, ARHGAP1, SACK1H, MAPK13,
MED13L, ABL2, KLC4, MAP3K1, HSP90AA1, SLAIN2, NUMB, TJP3, MON1A, PRPF38A, PSIP1, HAT1, ANLN, PKN1, CDC42EP4, RBBP4, CAMSAP2, WDTC1, REPS1, ITGB1, PHLDB1, SSB, CEP112, TAF6, ELP1,
NUP35, MDC1, ACAP2, SH3KBP1, FAM53C, GOLGA3, PDAP1, ARHGEF12, PHF1, HMGCS1, NEK4, ERCC6L, UBR4, BICD2, UBE4A, HAUS6, CSNK2A2, DAB2IP, ANKZF1, PDLIM2, SEC16A, SVIL, CEP43, ENO1, SPTAN1,
STIM1, TIAM1, IRF2BP2, MOCS3, SRRM1, PPID, RB1, WWC1, IMPDH2, GTF2I, WASL, CDCP1, MRTFA, CLN3, BCLAF1, DCP1A, SLC2A1, CDK11B, PARN, ERICH1, GMIP, TRMT1, SEC31A, EPB41, PLCD3,
MTUS1, WARS1, OSBPL3, CLK1, TCP1, TRIM33, NRF1, SHROOM2, PTDSS1, MARCKS, CTTNBP2NL, ADGRG6, NUFIP2, ATXN2L, MYO9B, PSMA2, CHD1L, MTA1, MISP, ITGB4, MAP7, ZNF629, MCF2L, ARVCF, NHERF1,
ANKS1A, KIF1B, PDLIM1, LARP4B, MVD, SAP130, PCYT1A, TBC1D5, PABIR1, PRPF40A, ARL6IP4, NFATC2IP, KDM5C, DBP, TBC1D4, BUB1B-PAK6, FCHO2, ARHGEF16, WDCP, GTSE1, KNL1, HNRNPUL2, CUL9, EP400, PSMF1,
DCBLD2, KATNIP, DBNL, XRCC5, PRKCA, HNRNPH1, PI4KB, PGAM4, MSX2, RUBCN, PKN2, IRS2, EIF4G1, CLTA, PPP1CB, DUSP9, PAK6, CDC37, NELFA, DMXL1, PRP4K, RBM20, ANXA2, NHSL1, CETN2,
NELFE, CACTIN, KIAA1217, PARVA, MSL3, PKM, PPP1CA, NFKB1, ASPSCR1, RAVER1, KLHL27, RAD54L2, EIF4G3, TRAPPC12, SH3BP1, PLEKHA3, ZBTB21, NPM1, ARHGEF17, CKB, KSR1, CAVIN1, SYNCRIP, USP8, EIF5,
CLUH, LAD1, MAP3K6, DTX3L, SRSF7, SERINC1, EPS15, PSD3, SYNE2, PEX14, EMD, SNX17, RPLP2, CARS1, CEP250, NUP107, NUP88, ATAT1, SMCR8, SPAG9, UTP18, DENND1A, PABIR2, RAF1, STMN1,
ZYX, PBRM1, PGRMC2, SON, PLCG1, VIPAS39, RPL24, RPS6KB1, NEURL4, SND1, CNTROB, FXR1, PRKAB1, RRM2, TNIK, PPFIBP1, ARHGEF6, HACD3, PFKFB3, SH2D4A, NAA30, METTL14, USP6NL, ZCCHC8, AKAP10,
TOX4, PFKFB2, HNRNPC, ARL3, LUZP1, SLC39A7, ANKLE2, GIGYF1, ITSN2, CASC3, TIMELESS, KRT18, ZNF507, TJP1, GPRC5C, MCM7, SNRNP200, ERCC5, ERF, HECTD1, WDR4, AKAP13, GOLGA4, PIK3C2A, CLASP1,
PRDM2, PAXX, EAF1, ZNF106, PHACTR4, ATG9A, SART1, METTL22, FGD1, KIF13A, ALS2, KAT7, CDK11A, SLC4A7, TIMM8A, EGFR, HSF1, HARS2, MARF1, NUP188, SPEN, PCM1, ZNF687, RICTOR, SCRIB,
ELF3, RNF123, RPTOR, LGALS1, AP3B1, PWP1, DIP2B, TMCC1, HSH2D, DBN1, DFFA, TMEM63B, LIMA1, NAV1, PARP1, TXLNG, HNRNPU, FAM193A, CDK9, HNRNPR, ARPC5L, NUCKS1, CAMSAP1, COG7, SPR,
DDX23, RPS6KA3, METTL3, TKT, GPHN, CIAPIN1, TPD52, KPNA3, DPYSL3, KDM3B, RAPGEF1, MVP, MAP1B, RIOK2, EIF3H, NRDC, CADPS2, OTUD7B, SMG9, PBX2, RABGAP1, FAM117B, MAP7D1, NUP58, YBX3,
JUN, LYSMD2, MICAL3, DSN1, TRA2A, ZRANB2, RPL29, ERRFI1, HSPA8, SH3PXD2A, TBC1D25, THUMPD1, TRRAP, XRCC6, CLEC16A, RNF213, SMARCAD1, MED12, PPIG, PALM2AKAP2, BTF3, PDCD4, NMT1, WRNIP1, PSMD2,
TOR4A, NUP133, DLG5, ZBTB5, DOCK9, DMTN, ILF3, OXR1, MAPT, WNK1, GBF1, NAPRT, STK10, PTK2, CHMP7, ZC3H11A, APIP, TRPT1, CLIP1, KIF5B, SHTN1, EPN1, PRDX6, RBM12, HCFC1,
NMD3, KLC1, RANBP3, EPS8L2, PLEKHA2, PRKDC, HNRNPCL2, KMT2D, DOCK7, OTUD4, CCP110, ARRB1, PGM1, PRRC2C, STXBP5, SLCO4A1, ALDH3A2, MED1, RBM33, HNRNPCL1, USP16, ACLY, MOCOS, ZDHHC5, ACIN1,
PSMB6, PDLIM7, VTA1, PSMD1, PSMA5, CHMP2B, CBX3, AKAP12, CD276, TMX1, SAFB, STXBP2, STUB1, PNKP, RBM14, CAV1, CLASP2, CEP170, CNP, SRPK2, PML, MCMBP, SLC16A3, HNRNPK, NUP93,
SKIC2, DTD1, LRRFIP1, NADK, CDK17, SH3BP4, ARHGEF7, BRD7, HSPA4, NCKIPSD, CDK16, LIN54, SRGAP1, CCDC9, NLRP2, ADAT1, PXN, TOP2B, MTOR, PI4K2A, LENG8, TJP2, PRKCG, RBL2, MINK1,
EHBP1L1, VAV2, GIGYF2, AKT1S1, RFFL, HEATR5B, ARHGAP21, RAB3IL1, TSC2, FHIP1B, FAM117A, TMCC2, NBEAL2, TRIP10, AHNAK, SLC12A4, PROSER2, PGAM1, LSM12, RBM26, PRRC2B, CRTC3, SUGT1, USP24, EEF1D,
ZNF655, PDCL, CARHSP1, PPP1R13L, TJAP1, TRIM3, LMNB2, PTPN3, USP15, ESF1, PPP1R3D, CDC42BPB, FLNB, LMNB1, ARHGAP12, AGPS, TBC1D10B, TC2N, SH2D5, DENND4C, MORC2, EIF2B5, TAGLN2, SSR3, TMF1,
HELZ, SASH1, RIC1, NKTR, ARFGEF2, STAU2, PIP4P2, TAP1, SIPA1L3, MRTFB, HBP1, PRKAB2, VPS50, LSR, MTDH, PLEKHG5, BIRC6, PKP3, C2CD2L, PRKAR2A, CNOT12, FOXK1, HNRNPD, SLC12A6, LATS2,
CC2D1B, NSFL1C, PTPN21, KIF13B, PNN, ILKAP, RYBP, ABI2, MLF1, PIKFYVE, PPFIA1, CDC42EP1, MAP1S, GFPT2, ADAR, SLIRP, FER, POLA1, UFD1, HOXA3, ZFP36, TOM1L1, RTKN, ADAM17, ANXA1,
CD2AP, PRKCD, CEP135, CAMK2D, FAF2, RNF10, AHCTF1, UBR5, AMFR, UBE4B, GRK2, PEA15, LRCH4, ERBIN, ZC3H11B, UNC45A, GIT1, EPB41L1, DYNC1H1, DSG2, TALDO1, FBL, ARHGAP32, FHOD1, RPS3,
HERC1, CLK3, USP10, CEP170B, ARHGEF1, BLTP2, SNTB1, ZFP36L1, RIPK2, AKAP9, EMSY, FLYWCH2, TUBB, POLR1F, WDR77, EXOC1, RAB3GAP1, NLN, RPS8, STIP1, KIFBP, MORC3, ARFGEF3, WAC, ISCU,
GAPDH, DYNC1LI1, AFDN, HMGCR, TRIM25, ATR, MYH9, FASN, SAR1A, PUM2, RGL3, CAD, WIPF3, RAI14, RSRC2, UBAC1, AATF, WDR62, INPP5F, PATL1, ARHGAP4, EIF4A3, TTC7B, PGK1, CFL1,
ZC3HC1, WDR44, ARHGEF2, HECTD4, PHF3, ARHGAP29, POLR2A, CSDE1, FLNA, PNPLA2, EIF3A, CHD4, RREB1, SACK1G, LRRFIP2, CLNS1A, YAP1, TCEA1, GSS, PLEKHG3, CCT4, MEF2D, SH2D3C, TRIM47, PDHA1,
MYO1C, ALDOA, UBA1, CBX8, MTCL1, LARP1, PKP4, AKTIP, PAK4, NIPBL, N4BP1, MACF1, ZFC3H1, TMCC3, CENPO, NCBP2, TAF7, FOXK2, PACS2, ZC3H14, PPP2R3A, PHLDA2, RALGPS2, VCPIP1, ABCE1,
PHF10, COPA, OSBPL8, NLRP7, RBM14-RBM4, LYST, ABL1, PTPN12, LMNA, FAF1, PBDC1, DCAF15, ARHGAP17, IQGAP2, EDC4, TBC1D9B, PHRF1, PRPSAP2, INO80B, HSP90AA4P, CCDC6, EIF3B, C2CD4C, CIC, THRAP3,
PAPOLG, JPT1, EFHD2, PI4KA, ATG16L1, FCHO1, RTEL1, ARID3A, KLC3, VCL, HBS1L, PLPBP, PPP1R12C, NDRG1, PLEC, HMGA1, REPS2, PCYT1B, PARP4, PTCHD1, MICALL2, MYCBP2, SZRD1, TRIM28, YTHDC1,
PUS1, EIF2S2, LIN37, RPL18A, DENR, ESYT2, NRBP1, CWC22, AKAP1, ARHGAP5, ZC3H13, HIRIP3, PRRC2A, IRF2BPL, ARHGAP39, TOMM34, TACC2, MKI67, EIF4B, LRBA, KLC2, PTPN1, ZNF318, AFAP1L1, ANXA2P2,
CDC20, NIBAN2, FTSJ1, SH3PXD2B, SYT7, DNAJC2, BCL9, DCTN2, CPSF3, KIF21A, RBBP7, MTFR1L, XRN1, APC, CRELD2, SRSF11, VAPB, CDC42EP3, EIF4ENIF1, ITGA6, PSME4, PKP2, KPNA2, SENP1, EML4,
PPIP5K1, RAPGEF6, YRDC, SACK1B, PER1, AHNAK2, MARK2, ARHGEF5, AGAP1, UBAP2L, SAMD4B, ITPRID2, PARG, NCBP2L, TRIP12

Study: PMC6065387
